# Human adenovirus 52 pVI (gene: pVI)

Organism: Homo sapiens
Source: Enrichr library Virus-Host PPI P-HIPSTer 2020
Set type: human proteins that interact, or are predicted to interact, with a virus or viral protein
Resource: http://phipster.org/

Genes (24):
- ATM (ATM serine/threonine kinase)
- BAG3 (BAG cochaperone 3)
- EZR (ezrin)
- STAT1 (signal transducer and activator of transcription 1)
- HSPA5 (heat shock protein family A (Hsp70) member 5)
- HSPA4 (heat shock protein family A (Hsp70) member 4)
- YWHAH (tyrosine 3-monooxygenase/tryptophan 5-monooxygenase activation protein eta)
- YWHAE (tyrosine 3-monooxygenase/tryptophan 5-monooxygenase activation protein epsilon)
- CTNNB1 (catenin beta 1)
- GRB2 (growth factor receptor bound protein 2)
- APP (amyloid beta precursor protein)
- VARS1 (valyl-tRNA synthetase 1)
- YWHAB (tyrosine 3-monooxygenase/tryptophan 5-monooxygenase activation protein beta)
- YWHAZ (tyrosine 3-monooxygenase/tryptophan 5-monooxygenase activation protein zeta)
- YWHAQ (tyrosine 3-monooxygenase/tryptophan 5-monooxygenase activation protein theta)
- EP300 (EP300 lysine acetyltransferase)
- HSPA8 (heat shock protein family A (Hsp70) member 8)
- YWHAG (tyrosine 3-monooxygenase/tryptophan 5-monooxygenase activation protein gamma)
- UBC (ubiquitin C)
- SFN (stratifin)
- UBD (ubiquitin like modifier D)
- SRC (SRC proto-oncogene, non-receptor tyrosine kinase)
- STAT3 (signal transducer and activator of transcription 3)
- ITGA4 (integrin subunit alpha 4)
